# GO0019752 carboxylic acid metabolic process

Organism: Mus musculus
Source: miEAA, miRWalk GO mature

microRNAs (6):
- mmu-miR-362-5p
- mmu-miR-124-3p
- mmu-miR-7b-5p
- mmu-miR-122-5p
- mmu-let-7b-5p
- mmu-miR-340-5p
